# negative regulation of gene expression, epigenetic (GO:0045814)

Organism: Homo sapiens
Source: miEAA, GO Annotations indirect mature

microRNAs (568):
hsa-miR-6748-5p, hsa-miR-5196-5p, hsa-miR-548av-3p, hsa-miR-6828-5p, hsa-miR-513c-3p, hsa-miR-20b-5p, hsa-miR-548z, hsa-miR-8073, hsa-miR-6124, hsa-miR-6507-5p, hsa-miR-4703-5p, hsa-miR-6883-5p, hsa-miR-3612, hsa-miR-455-3p, hsa-miR-3650, hsa-miR-92a-2-5p, hsa-miR-548ax, hsa-miR-548b-5p, hsa-miR-16-5p, hsa-miR-548e-5p, hsa-miR-203a-3p, hsa-miR-7-2-3p, hsa-miR-106a-5p, hsa-miR-5699-3p, hsa-miR-762,
hsa-miR-559, hsa-miR-6766-5p, hsa-miR-2276-5p, hsa-miR-149-3p, hsa-miR-887-5p, hsa-miR-195-3p, hsa-miR-548w, hsa-miR-1288-5p, hsa-miR-6871-5p, hsa-miR-548au-5p, hsa-miR-6893-5p, hsa-miR-548n, hsa-miR-100-5p, hsa-miR-548c-5p, hsa-miR-125a-5p, hsa-miR-183-5p, hsa-miR-877-3p, hsa-miR-7109-3p, hsa-miR-4477a, hsa-miR-381-3p, hsa-miR-128-1-5p, hsa-miR-548j-3p, hsa-miR-6788-5p, hsa-miR-496, hsa-miR-144-3p,
hsa-miR-30c-2-3p, hsa-miR-4531, hsa-miR-6870-3p, hsa-miR-4656, hsa-miR-142-3p, hsa-miR-1286, hsa-miR-513b-3p, hsa-miR-766-3p, hsa-miR-302a-3p, hsa-miR-338-5p, hsa-miR-181b-5p, hsa-miR-197-3p, hsa-miR-30a-5p, hsa-miR-593-5p, hsa-miR-93-5p, hsa-miR-218-1-3p, hsa-miR-3129-5p, hsa-miR-1229-3p, hsa-miR-153-3p, hsa-miR-19a-3p, hsa-miR-548at-3p, hsa-miR-935, hsa-miR-6500-3p, hsa-miR-3679-3p, hsa-miR-6806-5p,
hsa-miR-548bb-3p, hsa-miR-548am-5p, hsa-miR-532-3p, hsa-miR-22-5p, hsa-miR-6876-5p, hsa-miR-125a-3p, hsa-miR-548ak, hsa-miR-6504-3p, hsa-miR-6884-5p, hsa-miR-532-5p, hsa-miR-513a-3p, hsa-miR-1277-5p, hsa-miR-654-5p, hsa-miR-466, hsa-miR-6513-5p, hsa-miR-548ae-3p, hsa-miR-34c-5p, hsa-miR-29a-5p, hsa-miR-6735-3p, hsa-miR-4252, hsa-miR-380-3p, hsa-miR-34b-3p, hsa-miR-4746-3p, hsa-miR-29b-2-5p, hsa-miR-3622b-5p,
hsa-miR-185-5p, hsa-miR-493-3p, hsa-miR-6783-5p, hsa-miR-329-3p, hsa-miR-6877-5p, hsa-miR-1-3p, hsa-miR-129-1-3p, hsa-miR-4422, hsa-miR-665, hsa-miR-4675, hsa-miR-7844-5p, hsa-miR-1827, hsa-miR-6086, hsa-miR-606, hsa-miR-4659b-3p, hsa-miR-4295, hsa-miR-6832-3p, hsa-miR-548c-3p, hsa-miR-215-5p, hsa-miR-4667-3p, hsa-miR-4687-5p, hsa-miR-5193, hsa-miR-548t-3p, hsa-miR-200b-3p, hsa-miR-550b-2-5p,
hsa-miR-4795-3p, hsa-miR-4421, hsa-miR-20a-5p, hsa-miR-4490, hsa-miR-1245b-3p, hsa-miR-4514, hsa-miR-548ab, hsa-miR-6765-5p, hsa-miR-7851-3p, hsa-miR-6887-3p, hsa-miR-5697, hsa-miR-6779-5p, hsa-miR-1273h-3p, hsa-miR-548h-5p, hsa-miR-19b-3p, hsa-miR-622, hsa-miR-4269, hsa-miR-4712-5p, hsa-miR-323a-3p, hsa-miR-137-3p, hsa-miR-548d-5p, hsa-miR-302b-3p, hsa-miR-6742-5p, hsa-miR-16-2-3p, hsa-miR-660-3p,
hsa-miR-3675-5p, hsa-miR-651-3p, hsa-miR-875-3p, hsa-miR-15a-3p, hsa-miR-4778-5p, hsa-miR-519d-3p, hsa-miR-519d-5p, hsa-miR-7-1-3p, hsa-let-7a-3p, hsa-miR-153-5p, hsa-miR-671-3p, hsa-miR-4793-3p, hsa-miR-548a-5p, hsa-miR-3622a-5p, hsa-miR-195-5p, hsa-miR-484, hsa-miR-320a-3p, hsa-miR-3126-3p, hsa-miR-3135a, hsa-miR-92b-3p, hsa-miR-548aq-3p, hsa-miR-6732-3p, hsa-miR-548m, hsa-miR-6873-3p, hsa-miR-545-3p,
hsa-miR-1587, hsa-miR-4524b-5p, hsa-miR-98-3p, hsa-miR-30c-1-3p, hsa-miR-5003-3p, hsa-miR-5694, hsa-miR-4684-5p, hsa-miR-5011-5p, hsa-miR-6812-5p, hsa-miR-138-5p, hsa-miR-340-5p, hsa-miR-181a-5p, hsa-miR-130b-3p, hsa-miR-548as-5p, hsa-miR-4722-5p, hsa-miR-4695-5p, hsa-miR-300, hsa-miR-4533, hsa-miR-4755-5p, hsa-miR-4478, hsa-miR-192-5p, hsa-miR-218-5p, hsa-miR-4712-3p, hsa-miR-1260a, hsa-miR-4715-5p,
hsa-miR-299-5p, hsa-miR-1910-3p, hsa-miR-488-5p, hsa-miR-3936, hsa-miR-6868-5p, hsa-miR-6840-3p, hsa-miR-1236-3p, hsa-miR-1226-3p, hsa-miR-6074, hsa-miR-106b-5p, hsa-miR-642a-5p, hsa-miR-4733-5p, hsa-miR-4418, hsa-miR-6511a-5p, hsa-miR-6864-5p, hsa-miR-200c-3p, hsa-miR-4483, hsa-miR-6792-5p, hsa-miR-7843-5p, hsa-miR-4284, hsa-miR-199a-3p, hsa-miR-498-5p, hsa-let-7f-1-3p, hsa-miR-519b-3p, hsa-miR-1228-3p,
hsa-miR-6829-5p, hsa-miR-4698, hsa-miR-548ap-3p, hsa-miR-124-3p, hsa-miR-4736, hsa-miR-7150, hsa-miR-4261, hsa-miR-4632-5p, hsa-miR-603, hsa-miR-3942-5p, hsa-miR-6819-5p, hsa-miR-1260b, hsa-miR-1263, hsa-miR-342-5p, hsa-miR-4692, hsa-miR-6818-3p, hsa-miR-301b-3p, hsa-miR-3941, hsa-miR-1301-3p, hsa-miR-6847-5p, hsa-miR-155-5p, hsa-miR-383-3p, hsa-miR-17-5p, hsa-miR-5700, hsa-miR-4733-3p,
hsa-miR-6833-3p, hsa-miR-4423-3p, hsa-miR-7974, hsa-miR-425-3p, hsa-miR-885-5p, hsa-miR-526b-3p, hsa-miR-3974, hsa-miR-186-5p, hsa-miR-4801, hsa-miR-451b, hsa-miR-6735-5p, hsa-miR-4660, hsa-miR-6799-5p, hsa-miR-548ar-5p, hsa-miR-4776-3p, hsa-miR-548l, hsa-miR-199a-5p, hsa-miR-3934-5p, hsa-miR-376c-3p, hsa-miR-646, hsa-miR-30e-3p, hsa-miR-5695, hsa-miR-6845-5p, hsa-miR-1305, hsa-miR-6782-5p,
hsa-miR-1273h-5p, hsa-miR-645, hsa-miR-5001-5p, hsa-miR-330-3p, hsa-miR-4672, hsa-miR-6771-5p, hsa-miR-4492, hsa-miR-548d-3p, hsa-miR-199b-3p, hsa-miR-5006-5p, hsa-miR-449a, hsa-miR-6747-5p, hsa-miR-1207-5p, hsa-miR-4666a-3p, hsa-miR-6807-3p, hsa-miR-3913-5p, hsa-miR-4476, hsa-miR-34a-5p, hsa-miR-3606-3p, hsa-miR-4784, hsa-miR-26a-5p, hsa-miR-4465, hsa-miR-10b-5p, hsa-miR-3614-5p, hsa-miR-6865-3p,
hsa-miR-429, hsa-miR-6507-3p, hsa-miR-4498, hsa-miR-10a-5p, hsa-miR-6080, hsa-miR-130a-3p, hsa-miR-3156-5p, hsa-miR-29a-3p, hsa-miR-4742-3p, hsa-miR-95-5p, hsa-miR-410-3p, hsa-miR-4725-3p, hsa-miR-548ao-5p, hsa-miR-6756-5p, hsa-miR-544a, hsa-miR-3929, hsa-miR-4763-3p, hsa-miR-519c-3p, hsa-miR-6808-5p, hsa-miR-1297, hsa-miR-4664-5p, hsa-miR-3916, hsa-miR-216a-5p, hsa-miR-5047, hsa-miR-340-3p,
hsa-miR-4436b-3p, hsa-miR-490-3p, hsa-miR-4771, hsa-miR-485-5p, hsa-miR-214-3p, hsa-miR-548y, hsa-miR-4271, hsa-miR-186-3p, hsa-miR-6785-5p, hsa-miR-4781-3p, hsa-miR-362-3p, hsa-miR-4640-3p, hsa-miR-106b-3p, hsa-miR-6859-5p, hsa-miR-6895-3p, hsa-miR-548am-3p, hsa-miR-509-5p, hsa-miR-6746-5p, hsa-miR-6879-5p, hsa-miR-508-5p, hsa-miR-4524a-3p, hsa-miR-4649-3p, hsa-miR-7106-5p, hsa-miR-659-3p, hsa-miR-6856-3p,
hsa-miR-409-3p, hsa-miR-3689b-3p, hsa-miR-3620-5p, hsa-miR-29b-1-5p, hsa-miR-1470, hsa-miR-339-5p, hsa-miR-7160-5p, hsa-miR-222-5p, hsa-miR-7977, hsa-miR-4310, hsa-miR-3150b-3p, hsa-miR-548bb-5p, hsa-miR-4796-3p, hsa-miR-6516-5p, hsa-miR-1224-3p, hsa-miR-548ae-5p, hsa-miR-3609, hsa-miR-1252-5p, hsa-miR-6888-5p, hsa-miR-6083, hsa-miR-29c-3p, hsa-miR-4741, hsa-miR-7856-5p, hsa-miR-4696, hsa-miR-580-5p,
hsa-miR-1227-5p, hsa-miR-101-3p, hsa-miR-301a-3p, hsa-miR-25-3p, hsa-miR-26b-5p, hsa-miR-1202, hsa-miR-548ay-3p, hsa-miR-942-5p, hsa-miR-548i, hsa-let-7g-5p, hsa-miR-377-5p, hsa-miR-7157-5p, hsa-miR-487b-3p, hsa-let-7c-5p, hsa-miR-4760-3p, hsa-miR-216b-5p, hsa-miR-27a-3p, hsa-miR-216b-3p, hsa-miR-33a-5p, hsa-miR-6780a-5p, hsa-miR-3689c, hsa-miR-6737-5p, hsa-miR-4768-3p, hsa-miR-379-3p, hsa-miR-5692a,
hsa-miR-873-5p, hsa-miR-181d-5p, hsa-miR-424-5p, hsa-miR-30b-5p, hsa-miR-200a-3p, hsa-miR-548ah-3p, hsa-miR-548az-5p, hsa-miR-3972, hsa-miR-548h-3p, hsa-miR-4728-5p, hsa-miR-4666a-5p, hsa-miR-503-5p, hsa-miR-181c-5p, hsa-miR-4697-3p, hsa-miR-5583-3p, hsa-miR-548o-5p, hsa-miR-96-5p, hsa-miR-1304-5p, hsa-miR-363-5p, hsa-miR-128-3p, hsa-miR-101-5p, hsa-miR-4282, hsa-miR-129-5p, hsa-miR-3151-5p, hsa-miR-548x-3p,
hsa-miR-3125, hsa-miR-548au-3p, hsa-miR-607, hsa-miR-221-5p, hsa-miR-1179, hsa-miR-450a-5p, hsa-miR-6515-3p, hsa-miR-3122, hsa-miR-411-3p, hsa-miR-4651, hsa-let-7a-5p, hsa-miR-5582-5p, hsa-miR-770-5p, hsa-miR-145-5p, hsa-miR-4503, hsa-miR-30b-3p, hsa-miR-890, hsa-miR-940, hsa-miR-21-5p, hsa-miR-548ac, hsa-miR-30e-5p, hsa-miR-764, hsa-miR-5702, hsa-miR-3666, hsa-miR-3179,
hsa-miR-30c-5p, hsa-miR-1227-3p, hsa-miR-3689a-3p, hsa-miR-103a-3p, hsa-miR-519a-3p, hsa-miR-4327, hsa-miR-548aq-5p, hsa-miR-6768-3p, hsa-miR-494-3p, hsa-miR-454-3p, hsa-miR-1270, hsa-miR-139-3p, hsa-miR-99b-5p, hsa-miR-335-3p, hsa-miR-6715b-5p, hsa-miR-150-3p, hsa-miR-769-3p, hsa-miR-515-5p, hsa-miR-92a-3p, hsa-miR-6878-3p, hsa-miR-125b-5p, hsa-miR-1298-3p, hsa-miR-221-3p, hsa-miR-769-5p, hsa-miR-200c-5p,
hsa-miR-128-2-5p, hsa-miR-548t-5p, hsa-miR-3686, hsa-miR-937-5p, hsa-miR-4262, hsa-miR-548aj-3p, hsa-miR-3671, hsa-miR-4469, hsa-miR-519e-5p, hsa-miR-194-5p, hsa-miR-98-5p, hsa-miR-450a-1-3p, hsa-miR-708-5p, hsa-miR-615-3p, hsa-miR-335-5p, hsa-let-7e-5p, hsa-miR-190a-3p, hsa-miR-4768-5p, hsa-miR-4747-5p, hsa-miR-4291, hsa-miR-4495, hsa-miR-586, hsa-miR-7703, hsa-miR-425-5p, hsa-miR-6781-5p,
hsa-miR-342-3p, hsa-miR-6835-3p, hsa-miR-608, hsa-miR-548g-3p, hsa-miR-4446-5p, hsa-miR-421, hsa-miR-4731-3p, hsa-miR-217-5p, hsa-miR-150-5p, hsa-miR-548ay-5p, hsa-miR-497-5p, hsa-miR-4659a-3p, hsa-miR-4742-5p, hsa-let-7b-5p, hsa-miR-15b-5p, hsa-miR-548j-5p, hsa-miR-548ah-5p, hsa-miR-548ad-5p, hsa-miR-6745, hsa-miR-15a-5p, hsa-miR-126-3p, hsa-miR-505-3p, hsa-miR-24-3p, hsa-miR-8485, hsa-miR-148b-3p,
hsa-miR-3120-3p, hsa-miR-6838-5p, hsa-miR-4789-3p, hsa-miR-6762-5p, hsa-miR-4428, hsa-miR-4738-3p, hsa-miR-3182, hsa-miR-548ap-5p, hsa-miR-3924, hsa-miR-593-3p, hsa-miR-223-3p, hsa-miR-30d-5p, hsa-miR-509-3-5p, hsa-miR-3166, hsa-miR-5006-3p, hsa-miR-4737, hsa-miR-5688, hsa-miR-320c, hsa-miR-5580-3p, hsa-miR-4255, hsa-miR-4774-5p, hsa-miR-1293, hsa-miR-7515, hsa-miR-6780b-5p, hsa-miR-129-2-3p,
hsa-miR-620, hsa-miR-6499-3p, hsa-miR-452-5p, hsa-let-7b-3p, hsa-miR-7159-5p, hsa-miR-548aa, hsa-miR-4790-3p, hsa-miR-650, hsa-miR-548at-5p, hsa-miR-936, hsa-miR-616-3p, hsa-miR-541-3p, hsa-miR-193b-3p, hsa-miR-5585-5p, hsa-miR-449b-5p, hsa-miR-6892-3p, hsa-miR-495-3p, hsa-miR-4524a-5p
